Gene set: 20103679-ST3-A
Species: Homo sapiens
Database: Harmonizome dataset GeneSigDB Published Gene Signatures
Study: PMID:20103679
Link: http://genesigdb.org/genesigdb/signaturedetail.jsp?signatureId=20103679-ST3-A
Set type: PubMedID
Association: gene-PubMedID associations by PubMedID of publication reporting gene signature
Measurement: association by data aggregation

Genes (53):
- YWHAB (tyrosine 3-monooxygenase/tryptophan 5-monooxygenase activation protein beta)
- CCNA1 (cyclin A1)
- CDC14B (cell division cycle 14B)
- E2F1 (E2F transcription factor 1)
- BUB1 (BUB1 mitotic checkpoint serine/threonine kinase)
- MCM3 (minichromosome maintenance complex component 3)
- CDKN2B (cyclin dependent kinase inhibitor 2B)
- CDC16 (cell division cycle 16)
- MCM6 (minichromosome maintenance complex component 6)
- SFN (stratifin)
- RBL1 (RB transcriptional corepressor like 1)
- SMAD2 (SMAD family member 2)
- BUB3 (BUB3 mitotic checkpoint protein)
- MAD1L1 (mitotic arrest deficient 1 like 1)
- PCNA (proliferating cell nuclear antigen)
- PTTG1 (PTTG1 regulator of sister chromatid separation, securin)
- MAD2L1 (mitotic arrest deficient 2 like 1)
- CDK1 (cyclin dependent kinase 1)
- CCNE2 (cyclin E2)
- MAD2L2 (mitotic arrest deficient 2 like 2)
- ATM (ATM serine/threonine kinase)
- CDK4 (cyclin dependent kinase 4)
- FZR1 (fizzy and cell division cycle 20 related 1)
- CCNB1 (cyclin B1)
- CDC45 (cell division cycle 45)
- MCM4 (minichromosome maintenance complex component 4)
- CDKN1B (cyclin dependent kinase inhibitor 1B)
- CCND1 (cyclin D1)
- MDM2 (MDM2 proto-oncogene)
- CHEK1 (checkpoint kinase 1)
- CCNB3 (cyclin B3)
- ANAPC4 (anaphase promoting complex subunit 4)
- E2F3 (E2F transcription factor 3)
- SMAD4 (SMAD family member 4)
- PRKDC (protein kinase, DNA-activated, catalytic subunit)
- ORC3 (origin recognition complex subunit 3)
- CREBBP (CREB binding lysine acetyltransferase)
- CDK6 (cyclin dependent kinase 6)
- CCNB2 (cyclin B2)
- CCNE1 (cyclin E1)
- SKP1 (S-phase kinase associated protein 1)
- CDC20 (cell division cycle 20)
- CDC6 (cell division cycle 6)
- ORC4 (origin recognition complex subunit 4)
- SKP2 (S-phase kinase associated protein 2)
- ATR (ATR checkpoint kinase)
- CDC25C (cell division cycle 25C)
- CDKN1C (cyclin dependent kinase inhibitor 1C)
- CDK7 (cyclin dependent kinase 7)
- ANAPC11 (anaphase promoting complex subunit 11)
- CCND3 (cyclin D3)
- CDKN2A (cyclin dependent kinase inhibitor 2A)
- BUB1B (BUB1 mitotic checkpoint serine/threonine kinase B)
